catenin complex
Homo sapiens, Harmonizome dataset GO Cellular Component Annotations 2023

Complex of peripheral cytoplasmic proteins (alpha-, beta- and gamma-catenin) that interact with the cytoplasmic region of uvomorulin/E-cadherin to connect it to the actin cytoskeleton. (Gene Ontology, GO_0016342)

Link: http://amigo.geneontology.org/amigo/term/GO:0016342
Set type: cellular component
Association: gene-cellular component associations from curated gene annotations
Measurement: association by literature curation

Genes (29):
- CTNNA2 (catenin alpha 2)
- CDH6 (cadherin 6)
- CTNND1 (catenin delta 1)
- CDH13 (cadherin 13)
- APC (APC regulator of Wnt signaling pathway)
- PCDHGB4 (protocadherin gamma subfamily B, 4)
- CDH12 (cadherin 12)
- CDH23 (cadherin related 23)
- CDH11 (cadherin 11)
- CDH18 (cadherin 18)
- CDH9 (cadherin 9)
- CTNNA1 (catenin alpha 1)
- JUP (junction plakoglobin)
- CDHR3 (cadherin related family member 3)
- CDH22 (cadherin 22)
- APC2 (APC regulator of Wnt signaling pathway 2)
- CDH4 (cadherin 4)
- CDH8 (cadherin 8)
- DCHS1 (dachsous cadherin-related 1)
- CDH3 (cadherin 3)
- CDH2 (cadherin 2)
- CDH5 (cadherin 5)
- CTNNB1 (catenin beta 1)
- CDH15 (cadherin 15)
- CDH1 (cadherin 1)
- CDH26 (cadherin 26)
- CDH10 (cadherin 10)
- CDH17 (cadherin 17)
- CDH7 (cadherin 7)
